Organism: Homo sapiens
Source: DisGeNET, curated associations
Class: Disease or Syndrome

Associated genes (8):
- MUSK (muscle associated receptor tyrosine kinase): score 0.73; CTD, GENOMICS_ENGLAND, ORPHANET, UNIPROT; 2 papers
- RAPSN (receptor associated protein of the synapse): score 0.65; GENOMICS_ENGLAND, ORPHANET; 2 papers
- DOK7 (docking protein 7): score 0.62; GENOMICS_ENGLAND, ORPHANET; 2 papers
- NUP88 (nucleoporin 88): score 0.41; ORPHANET; 1 papers
- MYOD1 (myogenic differentiation 1): score 0.40; ORPHANET; 1 papers
- GBE1 (1,4-alpha-glucan branching enzyme 1): score 0.31; GENOMICS_ENGLAND; 1 papers
- SLC18A3 (solute carrier family 18 member A3): score 0.31; ORPHANET; 1 papers
- ASCC1 (activating signal cointegrator 1 complex subunit 1): score 0.30; GENOMICS_ENGLAND; 1 papers

Disease: Pena-Shokeir syndrome type I
UMLS: C1276035
